HP_ARTHRALGIA
Homo sapiens, MSigDB 2026.2.Hs, Human Phenotype Ontology

Arthralgia. Joint pain. [https://orcid.org/0000-0002-0736-9199]

Exact source: HP:0002829

Members (205):
CCR6, CCN6, SPP1, XPC, LMNB2, ERAP1, ERCC2, PLD4, COL1A2, IL10, GTF2I, ATP7B, F8, MYH3, PRTN3, CHST3, IKZF2, STAT4, ASPN, ENPP1, HLA-DPA1, EIF4H, AIP, PTPN2, COL2A1,
IL12A, NFKBIL1, LEMD3, TLR4, SEPTIN9, CD247, HLA-DRB1, SMAD2, PTH1R, LDLRAP1, IL12A-AS1, LMNA, BUD23, PTPN22, CCN2, NLRP12, C1S, C1R, AP1S3, COL9A3, ANKH, VCP, IGHG2, SMPD1, DNAJC30,
SLC13A1, SLC22A4, IRAK1, ANKRD55, OTULIN, LACC1, MEFV, GNPTG, VPS37D, METTL27, RUNX1, FLNA, HLA-B, IL23R, UBA1, APC, C4A, HLA-DQA1, PHEX, KIF7, ANTXR2, EPOR, CHST11, GNB2, BAZ1B,
COL6A1, SLC26A2, MSMO1, MLX, TREM2, SLCO2A1, BMP6, GTF2IRD2, ASAH1, APOB, COL9A2, NLRP3, TREX1, ERCC3, XPA, COL5A1, IRF5, CD244, TLR7, ERCC4, IL2RA, P4HA2, ARSB, ABCG5, CLIP2,
MFN2, CTLA4, RNU4ATAC, MIF, IL12B, ASXL1, TBL2, SOST, HLA-DPB1, BCL11A, LPIN2, PKDCC, COL10A1, ADA2, HFE, COL11A1, TFR2, ABCC6, SLC12A3, LBR, PCSK9, EMILIN1, IL6, ERCC5, ELN,
HBB, CBL, PSTPIP1, CCR1, DDB2, STX1A, GTF2IRD1, CTNNB1, PLAAT3, TET2, LOXL3, HBG2, NCF1, SFRP4, COMP, CD81, HPGD, SRSF2, RRAGD, UFSP2, KIT, CLCNKB, TRAPPC2, TYROBP, ABCG8,
TNFRSF11B, SLC40A1, TMEM270, PIGT, COL9A1, STING1, POMP, PSMB4, SAT1, KLRC4, NOD2, IGKC, IL36RN, PTPN6, FAS, COPA, NLRC4, COL5A2, IRF4, GLA, UBAC2, DSE, DDRGK1, PSMB8, PLCG2,
MMP2, HBG1, CIITA, IFNGR1, JAK2, HGD, MVK, CD4, TRPS1, LYN, TNFRSF1A, MATN3, CAV1, COL11A2, HLA-DQB1, KLF1, LIMK1, C1QB, IL1RN, RFC2, LDLR, MAFB, FTL, IL2RB, FKBP6,
CD55, COL1A1, NOTCH2, TNXB, GPR101
